GO term: positive regulation of establishment of T cell polarity
Species: Homo sapiens
Database: Gene Ontology annotations
Description: Any process that activates or increases the frequency, rate or extent of establishment of T cell polarity.
Identifier: GO:1903905
Synonyms: positive regulation of establishment of T lymphocyte polarity; positive regulation of establishment of T-cell polarity; positive regulation of establishment of T-lymphocyte polarity; positive regulation of T cell polarization; positive regulation of T lymphocyte polarization; positive regulation of T-cell polarization
Parent terms: is a positive regulation of T cell activation; is a regulation of establishment of T cell polarity
Regulates: positively regulates establishment of T cell polarity
Aspect: biological process
Evidence codes: IBA biological aspect of ancestor; IEA electronic annotation; IMP mutant phenotype; ISS sequence or structural similarity

Genes annotated directly (4):
- ABL2 (ABL proto-oncogene 2, non-receptor tyrosine kinase): involved in, ISS
- FLOT2 (flotillin 2): involved in, IMP PMID:21696602
- ABL1 (ABL proto-oncogene 1, non-receptor tyrosine kinase): involved in, ISS; IEA
- DOCK8 (dedicator of cytokinesis 8): involved in, IMP PMID:28028151; IBA; IEA
